Organism: Homo sapiens
Source: Enrichr library Rummagene signatures
Set type: gene sets mined from supplementary tables of open-access papers
Resource: https://rummagene.com/

Labelled up (34):
ACTN2 BATF2 BST2 CLTRN CXCL10 CXCL11 DHX58 HSPB9 IDO1 IFI27 IFI27L1 IFI27L2 IFI44L IFIH1 IFIT2 IFITM1 IFITM3 IRF1 IRF9 MT1X MT2A MX1 MX2 OAS2 OASL
REC8 RSAD2 SYNPO2 TAGAP TENT5A TNFSF13B USP18 USP41P ZBP1

Gene set: PMC4030454-mbo003141841st1.docx-0-Up-regulated
Study: PMC4030454
